Gene list: glycerophospholipid biosynthetic process (GO:0046474)
Species: Danio rerio
Database: FishEnrichr library GO Biological Process 2018
Set type: genes annotated to a Gene Ontology biological process

Genes (12):
- agpat2 (1-acylglycerol-3-phosphate O-acyltransferase 2 (lysophosphatidic acid acyltransferase, beta))
- crls1 (cardiolipin synthase 1)
- cept1a (choline/ethanolamine phosphotransferase 1a)
- cdipt (CDP-diacylglycerol--inositol 3-phosphatidyltransferase (phosphatidylinositol synthase))
- chpt1 (choline phosphotransferase 1)
- pi4k2a (phosphatidylinositol 4-kinase type 2 alpha)
- zgc:77375 (zgc:77375)
- pemt (phosphatidylethanolamine N-methyltransferase)
- cept1b (choline/ethanolamine phosphotransferase 1b)
- vac14 (vac14 homolog (S. cerevisiae))
- selenoi (selenoprotein I)
- pisd (phosphatidylserine decarboxylase)
